Set: asb2
Organism: Homo sapiens
Source: Harmonizome dataset GeneRIF Biological Term Annotations
Set type: biological term
Association: gene-biological term associations from literature-supported statements describing functions of genes
Measurement: association by literature curation
ankyrin repeat and SOCS box containing 2. This gene encodes a member of the ankyrin repeat and SOCS box-containing (ASB) protein family. These proteins play a role in protein degradation by coupling suppressor of cytokine signalling (SOCS) proteins with the elongin BC complex. The encoded protein is a subunit of a multimeric E3 ubiquitin ligase complex that mediates the degradation of actin-binding proteins. This gene plays a role in retinoic acid-induced growth inhibition and differentiation of myeloid leukemia cells. Alternatively spliced transcript variants encoding multiple isoforms have been observed for this gene. [provided by RefSeq, Jan 2011] (NCBI Entrez Gene Database, 51676)

Genes (7):
- FLNA (filamin A)
- NOTCH1 (notch receptor 1)
- ELOB (elongin B)
- ASB2 (ankyrin repeat and SOCS box containing 2)
- ELOC (elongin C)
- KMT2A (lysine methyltransferase 2A)
- FLNB (filamin B)
